Relations of Homo sapiens GJB2 in curated interaction databases, through Pathway Commons

GJB2 interacts with ACKR3 (IntAct/BioGRID) [PMID 26496610]; AMIGO1 (IntAct/BioGRID) [PMID 32296183]; ANTXR1 (IntAct/BioGRID) [PMID 26496610]; APLNR (IntAct/BioGRID) [PMID 32296183]; AQP6 (IntAct/BioGRID) [PMID 32296183]; ARL13B (IntAct/BioGRID) [PMID 32296183]; ATG16L1 (BioGRID) [PMID 24705551]; ATG5 (BioGRID) [PMID 24705551]; CAV1 (BioGRID/HPRD) [PMID 11980479]; CCR1 (BioGRID) [PMID 33961781]; CD14 (IntAct/BioGRID) [PMID 21988832]; CLSPN (IntAct/BioGRID) [PMID 26496610]; CNST (BioGRID) [PMID 19864490]; CREB3 (BioGRID) [PMID 21516116]; EBP (IntAct/BioGRID) [PMID 32296183]; ERGIC3 (IntAct/BioGRID) [PMID 32296183]; FAM209A (IntAct/BioGRID) [PMID 32296183]; FBXO2 (BioGRID) [PMID 15109709]; FFAR2 (IntAct/BioGRID) [PMID 32296183]; GJA3 (BioGRID) [PMID 33961781]; GJA5 (IntAct/BioGRID) [PMID 32296183]; GJA8 (IntAct/BioGRID) [PMID 32296183]; GJB1 (IntAct/BioGRID/HPRD) [PMID 9592087, 32296183]; GJB6 (HPRD) [PMID 14595769]; GPR152 (IntAct/BioGRID) [PMID 32296183].
GJB2 interacts with GPR42 (IntAct/BioGRID) [PMID 32296183]; HSD17B13 (IntAct/BioGRID) [PMID 32296183]; KCNK5 (IntAct/BioGRID) [PMID 32296183]; KLRC1 (IntAct/BioGRID) [PMID 32296183]; LHFPL5 (IntAct/BioGRID) [PMID 32296183]; LMNA (BioGRID) [PMID 24623722]; LRRC4C (IntAct/BioGRID) [PMID 32296183]; MFSD6 (IntAct/BioGRID) [PMID 32296183]; MS4A6E (IntAct/BioGRID) [PMID 32296183]; MUC13 (IntAct/BioGRID) [PMID 26496610]; PACSIN3 (IntAct/BioGRID) [PMID 26496610]; PATJ (IntAct/BioGRID) [PMID 26496610]; PEX12 (IntAct/BioGRID) [PMID 32296183]; PIEZO1 (IntAct/BioGRID) [PMID 26496610]; PLEKHB2 (IntAct/BioGRID) [PMID 32296183]; PSMD2 (IntAct/BioGRID) [PMID 26496610]; RAB11FIP2 (IntAct/BioGRID) [PMID 26496610]; SAR1A (IntAct/BioGRID) [PMID 32296183]; SHISAL1 (IntAct/BioGRID) [PMID 32296183]; SKP1 (BioGRID) [PMID 15109709]; SLC18A1 (IntAct/BioGRID) [PMID 32296183]; SLC30A2 (IntAct/BioGRID) [PMID 32296183]; SLC35E1 (IntAct/BioGRID) [PMID 26496610]; SLC38A2 (IntAct/BioGRID) [PMID 26496610]; SNX3 (IntAct/BioGRID) [PMID 26496610].
GJB2 interacts with SSMEM1 (IntAct/BioGRID) [PMID 32296183]; SSUH2 (BioGRID) [PMID 33961781]; TBXA2R (IntAct/BioGRID) [PMID 32296183]; TEX29 (IntAct/BioGRID) [PMID 32296183]; TFRC (IntAct/BioGRID) [PMID 26496610]; TIMMDC1 (IntAct/BioGRID) [PMID 32296183]; TLCD4 (IntAct/BioGRID) [PMID 32296183]; TM2D2 (IntAct/BioGRID) [PMID 32296183]; TMEM106A (IntAct/BioGRID) [PMID 32296183]; TMEM154 (BioGRID) [PMID 33961781]; TMEM237 (IntAct/BioGRID) [PMID 32296183]; TMEM31 (BioGRID) [PMID 32296183]; TMX2 (IntAct/BioGRID) [PMID 32296183]; TRHR (IntAct/BioGRID) [PMID 32296183]; ZACN (BioGRID) [PMID 33961781].
GJB2 is in a complex with NANOG (CORUM) [PMID 29422613]; PTK2 (CORUM) [PMID 29422613].